microRNA set: GO0042383 sarcolemma
Species: Mus musculus
Database: miEAA, miRWalk GO mature

microRNAs (25):
mmu-miR-19b-3p, mmu-miR-17-5p, mmu-miR-34b-5p, mmu-miR-205-5p, mmu-miR-24-3p, mmu-miR-758-3p, mmu-miR-9-5p, mmu-miR-340-5p, mmu-let-7b-5p, mmu-miR-15a-5p, mmu-miR-297a-5p, mmu-miR-30e-5p, mmu-miR-149-5p, mmu-miR-26a-5p, mmu-miR-136-5p, mmu-miR-223-3p, mmu-miR-124-3p, mmu-miR-181a-5p, mmu-miR-324-3p, mmu-miR-425-5p, mmu-miR-541-5p, mmu-miR-29c-3p, mmu-miR-301b-3p, mmu-miR-1a-3p, mmu-miR-362-5p
